Organism: Homo sapiens
Source: Enrichr library Enrichr Users Contributed Lists 2020
Set type: gene lists contributed by users
Resource: https://maayanlab.cloud/Enrichr

Genes (775):
TGM1, PLA2G12A, THOC3, LTBP4, KIAA1671, SEC14L1, ZNF707, RHOV, PABPC3, CKAP2, TNRC18, CLDND2, EML1, TRPC1, MXRA7, TMEM38B, PYGB, SLC12A7, SLC48A1, EIF5AL1, SHC3, PCNA, RACGAP1, ZC3H3, PLXND1,
ACD, CEBPB, SLC25A22, EEPD1, EIF1B, HEXB, DAGLB, TTYH3, SIRPA, CABLES1, HSPA5, PTPRN2, COMMD5, LCP1, SERPINB6, SNRPF, HIPK2, NHSL3, HS3ST1, BSPRY, LPCAT1, NUDT2, EEF1A2, CX3CL1, SLC7A1,
POLD1, MYO1F, MXI1, TMEM86B, ADCK2, RAB23, PAN2, ELF5, SLC31A1, PLIN1, MYO6, PTPN11, TTLL12, GPT2, ARVCF, NPAS2, EMILIN1, SPON2, GSPT1, BAHCC1, QSOX1, TUBA3D, RAB11FIP1, MYL2, NME4,
PAK1, CASZ1, LGI3, WDR19, NEDD4L, CACYBP, UGT1A7, HDAC4, PUF60, PNMA1, NMNAT3, PTPRE, PIEZO1, MAGIX, ENOPH1, SACK1H, DERL3, GNB5, SACK1F, CD3E, GRK6, MYO9B, SNX15, NCF1C, LRPAP1,
SIPA1L3, RAB3IL1, C1QTNF7, TUBB2A, TCF7L1, ESYT1, ADAM12, ST3GAL3, LRRC46, NDUFA2, PDGFA, ILDR1, SLC9B2, SLC45A1, UGT1A10, SLC4A11, APOL1, USP14, EXT1, APOA1, GPI, GPR146, VKORC1, NDRG1, OAZ3,
MELK, MAPK8IP3, NR1D2, RBFOX3, DGKZ, EPB41L5, SLBP, ENO1, TMSB10, MRC2, CBS, MEIS2, EEF1D, RRM1, RPN2, PSMB5, SLC39A8, SNRNP25, ASXL3, TCF3, DTX2, HRC, PAPSS1, CRLF3, ZFP36L2,
CXXC5, EXOSC4, LRP5, ACADS, NFIC, BIRC5, GALNT2, ATP6V0A4, TRIM14, WWC1, ZP3, CHCHD3, PGF, SORL1, PRRG2, GIMAP5, PPM1F, MICALL2, KIAA1755, SQLE, CELA2A, PRX, PCBP3, CYC1, RPTOR,
HEY1, CCDC88C, TUBA3C, SH3BP4, FUT8, SAPCD2, TSPAN5, PYGO2, TAGLN, FOXN1, REEP6, MGRN1, C1QC, DNASE1, HLTF, POLR1D, SAMD1, GRAMD4, HSPG2, C2CD4B, ID1, AGRN, ACAD8, NCOR2, LRRC8D,
HDGF, UCHL5, MGLL, LSM7, ST3GAL2, KIF24, MAP3K12, SLC11A1, DUSP15, JUN, GGH, FBXO32, PDE4A, UGT1A9, ATAD3C, NEURL1B, CHDH, UHRF1, GIMAP4, TAGLN3, CCL22, SYBU, TOP1MT, ZFPM1, SERPINF2,
ATP11A, ZNF219, SEMA4B, RAD51C, XTBD1, KIT, ACOT13, MRPL12, ZWINT, SUMO2, LASP1, ENGASE, ADAM8, RETN, PABPC1, PHLDA3, ACAP3, TMED10, SLC22A23, ARL2, TRPM4, ANKRD9, RAI14, ARHGAP22, SPTAN1,
TMEM147, RHPN1, EPB41L4B, SHF, MARS2, GFPT1, ADRM1, FJX1, CDKN2A, UQCRFS1, ARHGAP39, TTC36, JUNB, ZHX2, ADAP1, SPSB1, ZSCAN18, DTX4, WNT10A, FRAT2, JAK2, JUND, IL11RA, PLXNA1, KCNQ1,
RAB11FIP5, SLC9A3, TMEM88, NCALD, TSEN15, LIMK2, RAB3D, GNA11, PSMA6, FLVCR1, SPNS1, KLHL29, KLK13, NNAT, ZFP41, CBLC, UNC13B, BTBD19, RHOT2, IGF2, PRDM16, GALNS, SPC24, SKA1, POMP,
NRSN2, GAPDH, TTR, STMN4, PRKCZ, BPIFB1, DAZAP1, ADRB1, ZNF511, LTC4S, FASN, KIF22, TCF21, SRCIN1, C1QA, AFAP1, TYK2, CBFA2T3, FHIT, PSMB4, NETO2, SEMA4A, HSF4, SLC35D4, TBC1D16,
EPN3, BCL2L10, INSM1, ATAD3A, EML6, NOL10, PKNOX2, CCM2, LINGO1, SLC23A2, FOXP1, DNAJA1, F3, CBX6, ARL5B, CELSR1, GSDMD, MIB2, GADD45B, BAIAP2, GPR35, GALNT12, SDK1, VSTM2L, SIK2,
SLC25A39, SPTBN2, TPM1, QRICH2, ITGAX, MYL6B, GIMAP7, CDC20, EIF5A, ICMT, KLF16, ERI1, HSD17B1, TIMELESS, NCF1, CD2, ZNF185, GJB1, PTPRU, SEC14L2, HIF1A, N4BP3, DYNLL1, TET3, CERS3,
SNAI1, TPPP, CD81, ZCCHC24, SLC39A14, MED10, IFIT2, PRELP, GPD2, DDN, NOS1AP, POLE, RCAN1, FOXQ1, TMEM106B, USP49, RAB10, SNRPB, SRM, ABR, TFDP2, SEL1L3, ARAP1, ZAP70, DOCK6,
WDR27, LGI4, ENTPD2, LSM4, CCNO, ARHGEF1, MMD, TMPRSS3, CCNB2, SNED1, HABP4, TLN2, UQCRFS1P1, CITED2, JUP, TMEM240, CCL17, TXNDC12, NDUFB9, CLASRP, MZT1, HMOX1, TFDP3, TNNI2, DISC1,
SMARCA4, DENND5B, ADA, STAC3, TSPAN9, E2F1, SYCE1L, CHST15, EPN2, RRP1B, RAB11FIP3, PPP1CA, RYR1, PHYHD1, LIG1, NRTN, SLC45A4, LAP3, ACHE, BRI3BP, RFXANK, ARPC3, ASPNAT, CD86, TIAM1,
LRRC43, TIMM23B, FREM1, EID2B, HRAS, SETBP1, GRHL1, SAP25, C1QB, CORO7, ACTG2, FGF1, GIGYF1, CDK2AP2, TRIM55, EBF1, CLU, VOPP1, TXNDC17, NCAPD3, FXYD1, ZYX, SOX15, FARSB, TP73,
SYCE1, KCNK3, IL27RA, NCF1B, PTP4A1, CRYAB, TMEM63B, GAA, TNFRSF19, HPD, CA11, SLC39A5, SLC29A4, MEF2D, SLC16A8, MSRA, CRISPLD2, PTBP3, SMPD3, NOMO1, ABTB2, TRAIP, OSGIN1, GMFG, CLK4,
PCGF2, KLHL21, DMPK, CLSTN1, SMC2, IFT25, RNF212, GLT1D1, ASPHD1, SHCBP1, SCRN1, TIMCC, NENF, CALR, CNIH2, DAO, CALB2, GLTPD2, GNG7, FAM47E-STBD1, UBE2T, LRRC45, TMEM86A, JMY, ALDH4A1,
PGAM5, LLGL2, AKAP13, IQGAP1, TP53RK, PIK3C2B, RAD54L, SUN1, PODXL2, TMOD1, GIMAP6, CELA2B, ATP6V1E1, DHX58, SLC7A5, LENG8, WDR76, DIP2C, NEBL, PAFAH1B3, ARMC10, CCDC8, TCIRG1, ZCCHC10, TANC2,
NUP155, SLC36A2, RASA3, CYP2F2P, PDRG1, XRCC1, TPD52L1, SH2B3, CEBPD, ATAD5, CERCAM, SPOCK2, ALG8, TST, KCNAB2, CIMAP1B, CCDC117, UGT1A8, ACAD11, KATNAL2, FGFR1, ABI3BP, TNFRSF12A, SCAMP3, EIF4G1,
DHRS13, OBSCN, NTF3, PLOD1, CKLF, MACROD1, DENND3, IRF7, ENDOD1, SH2D3C, GIMAP1, SH3BP1, WDR13, WFS1, SYNGR1, IGFALS, ATAD3B, MSANTD3, UBE2M, SCARA5, IL17RE, SET, XPC, PDE6B, NIPSNAP1,
PDE9A, MANBAL, CCND1, NACC2, ATP2A1, ADARB1, RECQL4, PSMD3, GNAZ, FAM162A, HGFAC, DSCC1, CNFN, PHGDH, CITED4, SNX8, CDC45, HPCAL1, POFUT1, PYGM, SYTL3, PLEC, B3GAT3, TRIM50, NANOS3,
OPTN, MX2, MAGOHB, CYP2F1, POU6F1, TPI1, HORMAD1, CANT1, LRP1, CMTM8, USP2, ARHGEF2, AMFR, HSPB2, AKT3, DLGAP1, TMPRSS11A, TMC4, CASS4, CNDP1, HSPA12A, TJP3, MAPK12, IFT140, LYN,
EPHB2, TPMT, PDLIM7, DNAH14, PTPN21, CBR3, SATB1, WDR12, PSAT1, CAV2, TRRAP, DPYSL3, APOL2, KIAA0930, YIF1B, KCNK6, TREM2, MAD1L1, ITPR3, GMIP, KCNJ11, STMN1, STIP1, AKIP1, ARHGAP33,
KDELR3, ATAD2, RANBP1, TIMM23, RASGRF1, TACC3, SRPRB, SETSIP, TNFRSF17, GALNT9, TMEM184A, SEZ6L2, FANCD2, MTUS1, ZNRF3, HPX, ADAMTS10, LSR, TFDP1, FLNC, SKI, CACNA1H, RHBDF2, DBN1, NOMO3,
FBXL8, ATP13A2, AHNAK2, ADCYAP1R1, FAM47E, SLCO2A1, PCYT2, KLF2, TRIB3, YWHAB, RAB8B, PKMYT1, ZBED4, CACNB2, MORC3, PELI3, DNMT1, COPS6, CYB561, EDAR, NOMO2, SNHG7, SPATA13, NRN1, TRIM56,
HOXB8, CAMK2A, PLCG2, CMTM1, GSR, KCNH2, PLVAP, VSIG8, SH3BP2, LDLRAD2, PXN, GMNN, TMEM158, SCARF1, LPP, ANO1, MOB3A, MX1, STXBP1, TBCB, NID1, PEG10, NMB, TGM3, NOTCH2,
FLYWCH2, SRGN, RPL22L1, MTHFD2, CCDC28B, SNRPD1, TNNT3, NFATC1, SLC38A6, INPP5A, TMEM213, ATP8B1, RNPC3, IRF9, EML4, IL34, DOK3, TPST2, BBC3, ARHGEF10, STX1A, TIGIT, NXPH4, GINS1, RHOQ

Gene set: These genes have differential methylation.
